GO term: isocitrate metabolic process
Species: Xenopus laevis
Database: Gene Ontology annotations
Description: The chemical reactions and pathways involving isocitrate, the anion of isocitric acid, 1-hydroxy-1,2,3-propanetricarboxylic acid. Isocitrate is an important intermediate in the TCA cycle and the glycoxylate cycle.
Identifier: GO:0006102
Synonyms: isocitrate metabolism
Parent terms: is a tricarboxylic acid metabolic process; is a secondary alcohol metabolic process
Aspect: biological process
Evidence codes: IEA electronic annotation

Genes annotated directly: acts upstream of or within, IEA (4):
- idh1.L (isocitrate dehydrogenase 1 (NADP+) L homeolog)
- idh1.S (isocitrate dehydrogenase 1 (NADP+) S homeolog)
- idh2.L (isocitrate dehydrogenase 2 (NADP+), mitochondrial L homeolog)
- idh2.S (isocitrate dehydrogenase 2 (NADP+), mitochondrial S homeolog)
